# defense response to Gram-positive bacterium

Organism: Xenopus tropicalis
Source: Gene Ontology annotations
Aspect: biological process
Evidence codes: IBA biological aspect of ancestor; ISS sequence or structural similarity

Reactions triggered in response to the presence of a Gram-positive bacterium that act to protect the cell or organism.

Genes annotated directly (1):
- ppp1r11 (protein phosphatase 1 regulatory inhibitor subunit 11): acts upstream of or within, ISS

Genes annotated directly: involved in, IBA (8):
LOC100485630, lyg2, myd88, pglyrp1, pglyrp1l, pglyrp2, rnase4, tnfrsf14

Identifier: GO:0050830
Synonyms: defence response to Gram-positive bacteria; defence response to Gram-positive bacterium; defense response to Gram-positive bacteria
Parent terms: is a defense response to bacterium
